miR-299-3p
Homo sapiens, TargetScan Human 7.2

Method: predicted from conserved seed matches in 3' UTRs; 8mer sites are usually the strongest, then 7mer-m8 and 7mer-A1

Predicted targets whose best site is 7mer-a1 (22):
- GINS2 (GINS complex subunit 2)
- KIAA0087 (KIAA0087 lncRNA)
- PRAM1 (PML-RARA regulated adaptor molecule 1)
- TMEM127 (transmembrane protein 127)
- MAP3K8 (mitogen-activated protein kinase kinase kinase 8)
- CCNT2 (cyclin T2)
- FBXL19 (F-box and leucine rich repeat protein 19)
- RSPH10B (radial spoke head 10 homolog B)
- ADGRA2 (adhesion G protein-coupled receptor A2)
- IGSF10 (immunoglobulin superfamily member 10)
- CUL3 (cullin 3)
- FGF2 (fibroblast growth factor 2)
- C6orf120 (chromosome 6 open reading frame 120)
- HECW1 (HECT, C2 and WW domain containing E3 ubiquitin protein ligase 1)
- CNOT2 (CCR4-NOT transcription complex subunit 2)
- TIMM8A (translocase of inner mitochondrial membrane 8A)
- AIFM1 (apoptosis inducing factor mitochondria associated 1)
- TEX56P (testis expressed 56, pseudogene)
- MAP3K12 (mitogen-activated protein kinase kinase kinase 12)
- PLEKHA3 (pleckstrin homology domain containing A3)
- ORC6 (origin recognition complex subunit 6)
- GMEB1 (glucocorticoid modulatory element binding protein 1)

Predicted targets whose best site is 7mer-m8 (63):
SMIM43 STX7 ACAN EXOC7 TOP1 PRRG4 UBE2H PDE11A KREMEN1 KLHL17 GNG2 ZNFX1 ZNF664 TGFBR2 UST MARCHF3 OTUD7B FBXO33 PRPS1 SUPT3H PARVA RUNX1T1 EPHA7 ITGAV LHX9
CHRM3 CDH24 RNF43 MUC19 GIT1 KLHL18 MEX3C DNAJA2 MYO3B DLGAP3 GADD45G TRPM3 GRAMD1B MARCHF7 MSI1 KAT7 NGFR CAND1 ZBTB20 MYO1F HNRNPR IGLON5 NUP98 PAIP2B APEX1
FOXN1 NTN1 XKR7 CTNNBL1 LUC7L3 CACNG2 MEFV SEMA5A TPRG1 CSRNP3 ORAI3 CNNM4 PTP4A1

Predicted targets whose best site is 8mer (36):
HYCC1, TCF4, STEAP4, CAMK1D, ABCE1, RAB6A, DACH1, ZNF207, RAD9B, IGF1, HSD17B8, ZBTB10, SP4, DCUN1D1, ADD1, GAREM1, ENY2, CAMTA2, SLC26A1, ARAP3, KNDC1, ATXN2, CHST2, PAXBP1, HDAC7,
TGIF1, POGK, VEGFA, HPSE, HNRNPA0, SURF2, AJAP1, PLEKHO1, BAZ1B, KDM5A, FOXP4
